Organism: Mus musculus
Source: Enrichr library KOMP2 Mouse Phenotypes 2022
Set type: genes associated with a phenotype
Resource: https://www.mousephenotype.org/

Genes (219):
Hnrnph1, Uck2, Ift122, Dym, Rab3ip, Ric1, Duox2, Epc2, Zbtb45, Foxo3, Aspa, Zc3h12a, Tfr2, Slc7a5, P3h3, Eps15l1, Tfap4, Brip1, Tbc1d2b, Myo6, Rhou, Pde10a, Trmt1, Usp46, Nptn,
Mmaa, Nox4, Alkbh8, Ing2, Acbd3, Tex2, Stard3, Dcaf10, Cdk5rap2, Thoc1, Xbp1, Hnrnpr, Ppp2r5e, Marchf8, Relch, Parl, Itch, Pdcd5, Btg1, Nipsnap1, Wrnip1, Vkorc1l1, Dbnl, Pgam5, Apex2,
Bbs5, Nae1, Ldlr, Crlf2, Lyst, Fgf11, Arpc4, Mcl1, Adarb1, Pdp1, Ddx6, Spi1, Ccnt1, Phf20l1, Med10, Smarcd2, Iqce, Gipc3, Gnpda2, Ubl7, Lsm1, Slc44a5, Selenbp1, Cpa1, Phf5a,
Baat, Csnk1g1, Pnpt1, Usp38, Cidec, Nr1i2, Fbxl20, Cav1, Knstrn, Strbp, Padi4, Gdf2, Btrc, Ppp6c, Kcnb1, Trrap, Sacs, Pa2g4, Arpc2, Gatad2b, Rab2a, Btg2, Trappc2l, Stard13, Elmod1,
Rpa1, Scg5, Peds1, Bicra, Trpc3, Rnf25, Klk5, Prpf40a, Plekha1, Anapc13, Klf16, Ckb, Chn1, Ube2j2, Dnajb14, Bscl2, Sap30, Vps13b, Zfand6, Top2a, Clstn1, Cdk4, Mims1, Kcnc1, Prmt9,
Oaz2, Btbd2, Cntd1, Satb2, Ube2i, Pigc, Klhl2, Rgs4, Usp32, Dtx3l, Ccnd2, Pfdn6, Tbc1d4, Nexmif, Pcsk2, Gper1, Itga8, Areg, Brcc3, Ube2a, Pak2, Foxo1, Chsy1, Nmnat1, Fancf,
Sox13, Slc38a10, Atp6v1c1, Zbtb43, Gas7, Fam193a, Afmid, Lcn2, Rnf43, Ppp2r5c, Stxbp1, Csnk1g2, Lin52, Hsf2bp, Kctd9, Kif20a, Gjb3, Acsf2, Bicral, Rai14, Dkk3, Sesn1, Zfand3, Atp11c, Pde6b,
Bmp7, Fbxl2, Dact2, Ackr5, Ctsa, Tnks, Nacc1, Washc5, Trim58, Rft1, Ube2e1, Cystm1, Mysm1, Atf4, Kcne1, Adcy1, Timp3, Olah, Cpe, Iqcj, Thsd1, Gp1bb, Ypel3, Ubxn1, Dock9,
Slc29a1, Htr4, Kcnk13, Sox21, Lclat1, Nr1d1, Fam53b, Esyt3, Ruvbl1, Epb41l5, Osm, Vezt, Htr1f, Ephx1, Hspb6, Lepr, Bmp6, Irf8, Msn

Gene list: Increased Mean Corpuscular Volume (MP:0002590)
